Organism: Homo sapiens
Source: DIANA-TarBase v9

Targets supported by HITS-CLIP (627):
KMT2D, EAF1, SP4, ZMYND8, NOL10, DPYSL3, MAP3K1, KIF2A, COQ9, CASK, NEDD9, RGS7BP, PSMD11, WASHC5, CAP1, CPSF6, ENSG00000125695, ESD, POLR2B, UBE2K, PHF21A, EIF4A2, PTP4A1, DSCAM, C8orf88,
EXOC6, ENSG00000288725, VAPA, RASGRP3, PPP1CB, NRXN1, CAP2, CAND1, TNIK, N4BP2L2, DAAM1, RELN, PIP4K2B, AACS, PRKACB, SPOPL, SLC12A5, ENY2, CNKSR2, AGPAT5, SPRED1, SESN3, AP1AR, RAB9B, EIF2S3,
TAGAP, ZBTB11, CNTFR, SMARCA5, SEL1L, PNLIP, FSD1, DDX17, SLC12A2, IGBP1, YLPM1, DYNC1H1, NARF, PCSK2, RSBN1L, CALR, NOTCH3, NUTF2, CLCN5, SEC23B, ITCH, KIDINS220, CAB39, PRICKLE1, ENSG00000289503,
ENSG00000285635, ZZZ3, NOVA1, NOTCH1, RBM48, ZNF365, ENSG00000256861, PDIA3, OGT, GABRB2, DDX6, GDE1, TGFBR1, NXN, PCSK1, PTGES3, MARK1, ATPAF1, ENTPD6, ARPP19, FBXO33, HERC2, CCDC186, PPP4R3B, DCAF11,
CCNYL1, WDR75, CMIP, MYO5A, ZNF644, SYNE1, STK3, HDAC1, NID2, ZBTB37, DMAC2L, G2E3, SLC16A6, GPR155, TCERG1, KLHDC10, BRWD1, RANBP2, OSBPL6, LRP1, YWHAG, NFE2L1, PYGO1, DENND4A, CRLF3,
ARF3, IQGAP1, RAPGEF4, TMEM168, USP9X, PPP2CB, TM9SF3, EIF6, EIF4G2, DNM3, NPEPPS, ERP44, EIF2S3B, POU2F1, MYL12A, WAPL, RIMS3, CTU2, ZMPSTE24, LMAN1, SEC23A, CARNS1, MOSPD2, TXNL1, SLC38A9,
XRN2, LDLR, NXPH1, SAV1, CLOCK, SEMA4D, CPOX, MTSS1, THAP4, RAD23B, TAC1, ONECUT2, SSRP1, CD44, LIN7A, PDK1, POC1B, REV1, DMD, LOC128125816, NF1, PA2G4, UBR1, HNRNPH2, QTMAN,
SNTB2, MAP1B, TNR, IMPA1, GDPD1, SYNE2, VIRMA, BBX, ROBO2, BABAM2, NBN, SETX, MRPL55, FZD3, CTDP1, MADD, PCDH9, NTRK3, TSPAN6, MIA2, C5orf24, CLCC1, ELMOD2, KHDRBS2, CNDP2,
KLHL29, DDX25, CDS1, LRRC4C, PIGP, OXCT1, HTRA1, DOCK9, CHD8, ENSG00000260342, MED13, AP5M1, TIMP2, SOBP, GNL2, ZC3H15, AP2M1, ZNRF3, TUBGCP3, CEP70, NPM3, ENPP5, THOC2, RPL37, CNTN1,
ANP32B, R3HDM1, MTCL2, UBA2, GPATCH8, MACROD2, PSMA5, KCTD3, YY1, VPS13A, TOGARAM1, ISOC1, PPP6R3, SNX15, CD151, DNAJA1, ENSG00000257411, GALC, PITPNA, FUBP1, HPF1, PLPPR4, LIG4, SLITRK5, RNF11,
UCK2, ATP6V0D1, PCDH17, BMPER, MMP16, HCLS1, CDK16, SLC24A2, RAB3C, RCHY1, AKT3, SRSF8, MALT1, RC3H2, RAB21, RDH14, UBE2Z, KHNYN, FOCAD, WDR47, DIABLO, EEA1, FNDC3A, PDHB, PRPF40A,
RCAN2, USP53, GNA13, C2CD2L, ZYG11B, ARMC8, SCN3A, ENSG00000258790, CSDE1, SENP2, HERC3, BRD1, THBS1, GNG3, RBM39, USP34, DPYSL5, SV2B, ACSL4, MXI1, PKIB, ARHGEF3, STXBP5, MFN1, USP25,
FMN1, FBXO34, PRORP, MFSD6, GORASP2, MORF4L1, LRRN1, EIF4B, CENPO, BICRAL, STX16-NPEPL1, ACTR3, ARHGEF12, VPS45, ALCAM, FBXL17, TBL1XR1, RBFOX2, COPB1, PCNX1, LCA5, ZDHHC7, GRIN1, LRP1B, NOTCH2,
TRIO, LIFR, DNAJA2, IARS2, KLHL24, CTDSP2, AHCYL1, PI4KA, FBXL20, YEATS2, OGA, YPEL5, DLG1, RMP24, EP300, SEC24C, NUDT21, KIAA1586, DST, HUWE1, SLC4A8, LZTS3, FOXO1, KPNB1, UBR5,
CDKL2, ARL6IP1, OPA1, STRADA, GLG1, ARHGAP20, YTHDC1, LRRC7, SCD, STIM2, SEC63, NRDC, ENSG00000285837, KIFAP3, RAB6A, PLXNA4, ENSG00000261582, SORL1, ZHX1, YWHAB, ASXL3, BRAF, CRIM1, B4GALT6, PIKFYVE,
CHD2, WDFY3, OTUD5, RHOQ, RORA, KCNA3, FBXO38, TBC1D12, ARHGAP5, RBBP5, FARSA, CLSTN1, LTA4H, CHD9, GTF2A1, RPS6KB1, ENPP2, TP53BP1, ARHGEF17, SELENOI, ATMIN, NFAT5, HSP90AA1, NDUFA10, SF3B1,
PCCA, REEP3, ACVR1, PHIP, MALSU1, CAMTA1, FBXO21, SMG9, SLC20A1, ARK2N, HECTD1, AGAP1, LCMT1, BIRC2, CRISPLD2, PI4KB, USP5, HECW1, IMPACT, PRPF39, FAF2, VDAC1, PSMD10, MAP2, TANC1,
CHMP4B, KIF5A, SCN1A, KIF3A, SCRN3, PRRC2C, MYO5B, TRIM37, HS6ST2, TRIM24, NR1D2, KLHL42, ADCY1, ST8SIA5, PLEKHG1, STAU1, USF3, KCND2, AMACR, SMAP1, SCN8A, AFF4, ITGB8, NRP1, MICU3,
MOB4, NOLC1, MYL12B, ECI2, PLCB1, PLXNA2, LONRF2, SPTBN2, NNT, PIGK, SERPINH1, POMK, PCDHGC4, SLIT1, TLN2, SPTBN1, CHCHD10, NBAS, NR2F6, CHTF8, CAPN7, DMTF1, APMAP, VPS39, ENSG00000285130,
IDE, ARL2-SNX15, TPR, RICTOR, KCNAB3, SLC1A1, ZDHHC9, DMXL1, VIP, FAM131A, SCG3, SRGAP2, CANX, RNF10, VPS13D, PDK4, TDRD3, CA2, PHF1, LMBRD2, CAPZB, RNF180, AGO3, TCF4, GABRA5,
SYAP1, RIOK3, HIPK1, WDR26, KCNC2, NSD1, STX16, GAP43, CALM1, SEMA4G, SMG1, CNPY2, KPNA4, NR3C2, AAK1, FAM229B, ARRDC3, TRAK2, TIMM23, SMU1, EPHA4, NT5C1B-RDH14, MMD, PGAP1, OLFM2,
NTRK2, MARK3, PLD3, BIRC6, CARNMT1, ARCN1, ZNF462, PRPF8, CNOT6L, ME2, WFS1, STAT5B, LOC128125822, CDC20, SPAG7, MAGI2, PTPMT1, FZD6, CASTOR2, BLTP1, RERE, JAKMIP2, CCDC50, LRP8, CLIP2,
C9orf78, LARS1, PROX1, PRUNE2, CSNK1A1, CS, PSEN1, MRPL45, KBTBD2, KPNA1, ZC3H7B, SELENOF, SRSF10, KALRN, MIDN, TSC22D1, CCT4, PPIP5K2, RAP1A, YPEL2, TMEM196, DYRK2, UBXN7, TENM2, KMT2A,
PRRC1, UBR4, MAP2K1, BMPR2, ACIN1, BIRC3, NAP1L1, HAT1, KIF11, TRAPPC1, TTLL7, TIA1, PARP8, BRD4, NKAPD1, ATP1A1, HELZ, PURA, KCNN2, CALM3, OSBP, C1QTNF3-AMACR, PRRG1, ATP2A2, MRPL33,
FLT1, PEX5L, RIF1, SCP2, HERC1, AQR, COLEC12, TIMM17A, TAOK1, PAFAH1B1, MAP2K4, GSPT2, UBR3, ENSG00000144785, SMARCAD1, RCOR1, GRIA2, ZDHHC17, ZBTB26, TLCD4, SSTR2, BLOC1S6, ANKS1B, ARHGAP12, NUP88,
UBAP2L, ADSS2

Targets supported by HITS-CLIP, Luciferase Reporter Assay (1):
ATM

Targets supported by HITS-CLIP, PAR-CLIP (33):
- ABHD13 (abhydrolase domain containing 13)
- AGFG1 (ArfGAP with FG repeats 1)
- ASH1L (ASH1 like histone lysine methyltransferase)
- ATP6V1C1 (ATPase H+ transporting V1 subunit C1)
- BACH2 (BACH transcriptional regulator 2)
- CBL (Cbl proto-oncogene)
- CCNT2 (cyclin T2)
- CD164 (CD164 molecule)
- CLINT1 (clathrin interactor 1)
- CPNE8 (copine 8)
- DGKH (diacylglycerol kinase eta)
- DHX15 (DEAH-box helicase 15)
- HNRNPUL1 (heterogeneous nuclear ribonucleoprotein U like 1)
- KMT2C (lysine methyltransferase 2C)
- KPNA3 (karyopherin subunit alpha 3)
- MARS1 (methionyl-tRNA synthetase 1)
- MBNL2 (muscleblind like splicing regulator 2)
- MTPN (myotrophin)
- NCOA7 (nuclear receptor coactivator 7)
- NFE2L2 (NFE2 like bZIP transcription factor 2)
- NUMA1 (nuclear mitotic apparatus protein 1)
- POGK (pogo transposable element derived with KRAB domain)
- PRAG1 (PEAK1 related, kinase-activating pseudokinase 1)
- QSER1 (glutamine and serine rich 1)
- RAB18 (RAB18, member RAS oncogene family)
- RAE1 (ribonucleic acid export 1)
- SLC30A1 (solute carrier family 30 member 1)
- SLC35A5 (solute carrier family 35 member A5)
- STRN3 (striatin 3)
- TAF15 (TATA-box binding protein associated factor 15)
- TNRC6B (trinucleotide repeat containing adaptor 6B)
- TPT1 (tumor protein, translationally-controlled 1)
- TSC1 (TSC complex subunit 1)

Targets supported by Luciferase Reporter Assay (1):
- PRKDC (protein kinase, DNA-activated, catalytic subunit)

Targets supported by PAR-CLIP (137):
- ABHD17B (abhydrolase domain containing 17B, depalmitoylase)
- ABHD17C (abhydrolase domain containing 17C, depalmitoylase)
- ACTN4 (actinin alpha 4)
- AGL (amylo-alpha-1,6-glucosidase and 4-alpha-glucanotransferase)
- ARHGAP11A (Rho GTPase activating protein 11A)
- ARHGAP25 (Rho GTPase activating protein 25)
- ARID1B (AT-rich interaction domain 1B)
- ATG12 (autophagy related 12)
- ATL3 (atlastin GTPase 3)
- ATP5PF (ATP synthase peripheral stalk subunit F6)
- AUNIP (aurora kinase A and ninein interacting protein)
- AZIN1 (antizyme inhibitor 1)
- B3GAT3 (beta-1,3-glucuronyltransferase 3)
- BLOC1S2 (biogenesis of lysosomal organelles complex 1 subunit 2)
- BRK1 (BRICK1 subunit of SCAR/WAVE actin nucleating complex)
- BTG1 (BTG anti-proliferation factor 1)
- BZW1 (basic leucine zipper and W2 domains 1)
- CALU (calumenin)
- CAPZA2 (capping actin protein of muscle Z-line subunit alpha 2)
- CBFB (core-binding factor subunit beta)
- CCAR1 (cell division cycle and apoptosis regulator 1)
- CCDC117 (coiled-coil domain containing 117)
- CCDC14 (coiled-coil domain containing 14)
- CCND3 (cyclin D3)
- CDC16 (cell division cycle 16)
- CDCA7 (cell division cycle associated 7)
- CELF1 (CUGBP Elav-like family member 1)
- CHD7 (chromodomain helicase DNA binding protein 7)
- CORO1B (coronin 1B)
- CUL4B (cullin 4B)
- CUX1 (cut like homeobox 1)
- DNMBP (dynamin binding protein)
- DTD2 (D-aminoacyl-tRNA deacylase 2)
- E2F2 (E2F transcription factor 2)
- ECHS1 (enoyl-CoA hydratase, short chain 1)
- EDRF1 (erythroid differentiation regulatory factor 1)
- EEF2 (eukaryotic translation elongation factor 2)
- ELK4 (ETS transcription factor ELK4)
- ENTREP3 (endosomal transmembrane epsin interactor 3)
- EPRS1 (glutamyl-prolyl-tRNA synthetase 1)
- FAM199X (family with sequence similarity 199, X-linked)
- FERMT1 (FERM domain containing kindlin 1)
- FRAT2 (FRAT regulator of Wnt signaling pathway 2)
- FRS2 (fibroblast growth factor receptor substrate 2)
- GABPB1 (GA binding protein transcription factor subunit beta 1)
- GBF1 (golgi brefeldin A resistant guanine nucleotide exchange factor 1)
- HCFC1 (host cell factor C1)
- HSD17B10 (hydroxysteroid 17-beta dehydrogenase 10)
- HSPA9 (heat shock protein family A (Hsp70) member 9)
- IGF1R (insulin like growth factor 1 receptor)
- IQSEC1 (IQ motif and Sec7 domain ArfGEF 1)
- JARID2 (jumonji and AT-rich interaction domain containing 2)
- JUP (junction plakoglobin)
- KDELR2 (KDEL endoplasmic reticulum protein retention receptor 2)
- KLHL28 (kelch like family member 28)
- KMT2E (lysine methyltransferase 2E (inactive))
- KRT80 (keratin 80)
- KRTCAP2 (keratinocyte associated protein 2)
- LTAP1 (lipid transport auxiliary protein 1)
- MARCKSL1 (MARCKS like 1)
- MEAF6 (MYST/Esa1 associated factor 6)
- MEF2D (myocyte enhancer factor 2D)
- MGA (MAX dimerization protein MGA)
- MON1B (MON1 vesicular trafficking associated B)
- MYO10 (myosin X)
- NHLRC2 (NHL repeat containing 2)
- NRTN (neurturin)
- NUP133 (nucleoporin 133)
- NUP98 (nucleoporin 98 and 96 precursor)
- OBI1 (ORC ubiquitin ligase 1)
- OLR1 (oxidized low density lipoprotein receptor 1)
- OSBPL10 (oxysterol binding protein like 10)
- PCBD1 (pterin-4 alpha-carbinolamine dehydratase 1)
- PDE12 (phosphodiesterase 12)
- PGGT1B (protein geranylgeranyltransferase type I subunit beta)
- PKM (pyruvate kinase M1/2)
- PKP3 (plakophilin 3)
- PPP1R12A (protein phosphatase 1 regulatory subunit 12A)
- PRKAG1 (protein kinase AMP-activated non-catalytic subunit gamma 1)
- PRP4K (pre-mRNA processing factor kinase PRP4K)
- PRPSAP1 (phosphoribosyl pyrophosphate synthetase associated protein 1)
- PSMG2 (proteasome assembly chaperone 2)
- PTGFRN (prostaglandin F2 receptor inhibitor)
- PTPDC1 (protein tyrosine phosphatase domain containing 1)
- PURB (purine rich element binding protein B)
- RAB11A (RAB11A, member RAS oncogene family)
- RBM26 (RNA binding motif protein 26)
- RBMS1 (RNA binding motif single stranded interacting protein 1)
- RFC2 (replication factor C subunit 2)
- RIMOC1 (RAB7A interacting MON1-CCZ1 complex subunit 1)
- RO60 (Ro60, Y RNA binding protein)
- RPL3 (ribosomal protein L3)
- RPL30 (ribosomal protein L30)
- RPS8 (ribosomal protein S8)
- RRAS2 (RAS related 2)
- RRP8 (ribosomal RNA processing 8)
- SAMD12 (sterile alpha motif domain containing 12)
- SCAMP5 (secretory carrier membrane protein 5)
- SCARB1 (scavenger receptor class B member 1)
- SEC62 (SEC62 preprotein translocation factor)
- SEMA7A (semaphorin 7A (JohnMiltonHagen blood group))
- SETD2 (SET domain containing 2, histone lysine methyltransferase)
- SETD6 (SET domain containing 6, protein lysine methyltransferase)
- SHKBP1 (SH3KBP1 binding protein 1)
- SLC25A28 (solute carrier family 25 member 28)
- SLC71A2 (solute carrier family 71 member 2)
- SLC7A11 (solute carrier family 7 member 11)
- SLCO3A1 (solute carrier organic anion transporter family member 3A1)
- SNX12 (sorting nexin 12)
- SP1 (Sp1 transcription factor)
- SPATS2 (spermatogenesis associated serine rich 2)
- SRSF2 (serine and arginine rich splicing factor 2)
- STMN1 (stathmin 1)
- STOM (stomatin)
- STON2 (stonin 2)
- STX17 (syntaxin 17)
- TAB2 (TGF-beta activated kinase 1 (MAP3K7) binding protein 2)
- TCF3 (transcription factor 3)
- TEAD1 (TEA domain transcription factor 1)
- TENT4B (terminal nucleotidyltransferase 4B)
- TENT5A (terminal nucleotidyltransferase 5A)
- TET3 (tet methylcytosine dioxygenase 3)
- TMED10 (transmembrane p24 trafficking protein 10)
- TRIP13 (thyroid hormone receptor interactor 13)
- TRIP6 (thyroid hormone receptor interactor 6)
- TXLNA (taxilin alpha)
- UBE2W (ubiquitin conjugating enzyme E2 W)
- UQCRB (ubiquinol-cytochrome c reductase binding protein)
- UROD (uroporphyrinogen decarboxylase)
- USP36 (ubiquitin specific peptidase 36)
- USP48 (ubiquitin specific peptidase 48)
- VCP (valosin containing protein)
- WDR33 (WD repeat domain 33)
- ZNF100 (zinc finger protein 100)
- ZNF24 (zinc finger protein 24)
- ZNF292 (zinc finger protein 292)
- ZNF431 (zinc finger protein 431)

microRNA: hsa-miR-101-5p
